Organism: Danio rerio
Source: FishEnrichr library GO Biological Process GeneRIF Predicted zscore
Set type: genes predicted for the term from their co-expression with genes already linked to it

Genes (76):
mttp rhoua apoa4b.1 cldn15lb sec24d hamp cdo1 pgk1 abcc4 inppl1a cd36 fgf19 vdac2 pllp igf1 hsd17b4 ush1c sdc2 apoba flt1 macf1a fn1b notch1b aqp8a.1 dusp6
gna12a fabp6 tfr2 rbp4 slco1d1 tfa tm4sf5 f10 igf2b slc16a7 rbp3 leg1.1 gpx4a pgrmc1 asah2 tm4sf4 eng cd164 gata6 slc31a1 myo1b fabp1b.1 myo1cb igfbp2a gapdh
ezra slc34a2a eepd1 dio1 optn elovl2 esr2b aldh1l1 igfbp1a met slc7a7 kdr heg1 agt foxa2 leg1.2 aldh7a1 foxo4 mafba ihha fabp2 gamt il6st angptl3 shbg
dio2

Set: regulation of oxidoreductase activity (GO:0051341)
